# digestive tract morphogenesis (GO:0048546)

Organism: Mus musculus
Source: miEAA, GO Annotations indirect mature

microRNAs (88):
- mmu-miR-34a-5p
- mmu-miR-466p-3p
- mmu-miR-449a-5p
- mmu-miR-17-5p
- mmu-miR-495-3p
- mmu-miR-466m-3p
- mmu-miR-497a-5p
- mmu-miR-335-3p
- mmu-miR-101a-3p
- mmu-miR-466a-5p
- mmu-miR-466q
- mmu-miR-223-3p
- mmu-miR-425-5p
- mmu-miR-329-3p
- mmu-miR-669b-5p
- mmu-miR-669a-3p
- mmu-let-7b-5p
- mmu-miR-1912-3p
- mmu-miR-199a-5p
- mmu-miR-101b-3p
- mmu-miR-452-3p
- mmu-miR-669c-3p
- mmu-miR-466e-3p
- mmu-miR-30a-5p
- mmu-miR-144-3p
- mmu-miR-466a-3p
- mmu-miR-3088-3p
- mmu-miR-31-5p
- mmu-miR-26a-5p
- mmu-miR-466p-5p
- mmu-miR-466i-5p
- mmu-miR-17-3p
- mmu-miR-326-3p
- mmu-miR-466l-5p
- mmu-miR-107-3p
- mmu-miR-1904
- mmu-miR-15a-5p
- mmu-miR-30c-5p
- mmu-miR-20b-5p
- mmu-miR-466o-3p
- mmu-miR-467g
- mmu-miR-146a-5p
- mmu-miR-429-3p
- mmu-miR-126a-5p
- mmu-miR-3076-5p
- mmu-miR-467f
- mmu-miR-124-3p
- mmu-miR-204-5p
- mmu-miR-9-5p
- mmu-miR-410-3p
- mmu-miR-5101
- mmu-miR-760-3p
- mmu-miR-344d-3p
- mmu-miR-129-5p
- mmu-miR-466f-3p
- mmu-miR-3064-5p
- mmu-miR-362-3p
- mmu-miR-7b-5p
- mmu-miR-1192
- mmu-miR-210-3p
- mmu-miR-466b-3p
- mmu-miR-149-5p
- mmu-miR-1187
- mmu-miR-466d-3p
- mmu-miR-3105-3p
- mmu-miR-340-5p
- mmu-miR-16-5p
- mmu-miR-330-5p
- mmu-miR-669o-3p
- mmu-miR-195a-5p
- mmu-miR-669m-3p
- mmu-miR-466e-5p
- mmu-miR-503-5p
- mmu-miR-297b-3p
- mmu-miR-3098-3p
- mmu-miR-669a-3-3p
- mmu-miR-466d-5p
- mmu-miR-344e-3p
- mmu-miR-466c-3p
- mmu-miR-466k
- mmu-miR-433-3p
- mmu-miR-377-3p
- mmu-miR-1b-5p
- mmu-miR-3085-3p
- mmu-miR-466n-3p
- mmu-miR-493-3p
- mmu-miR-106a-5p
- mmu-miR-181a-5p
